Foxj2 (forkhead box J2)
Mus musculus, TransmiR v3, ChIP-seq

Level 1: binding at a predicted promoter (5):
- mmu-mir-7237
- mmu-mir-6236
- mmu-mir-101c
- mmu-mir-7065
- mmu-mir-5136

Level 2: binding at a promoter supported by high-throughput data (3):
- mmu-mir-6905
- mmu-mir-697
- mmu-mir-6984
